CA7 (Homo sapiens): relations recorded in MSigDB transcription factor motif sets

CA7 has its expression controlled by BACH1; BACH2; EBF2; GATA3; JUN; KLF12; LMO2; MAZ; MEF2A; MYOD1; MYOG; NFE2; NFE2L1; OR5I1; PTF1A; TCF3; ZBTB14.